# BARX1-DT

Organism: Homo sapiens
Source: Enrichr library lncHUB lncRNA Co-Expression
Set type: genes whose expression correlates most with the named gene across public RNA-seq samples
Resource: https://amp.pharm.mssm.edu/lnchub/

Genes (100):
ABCC9 ACTG2 ADCY5 ADRA1D ANKRD63 ASB2 BAG2 BARX1 C11orf96 CACNA1C CACNA1H CALCA CALD1 CASTOR2 CCDC69 CEBPD CHRM2 CNN1 CPED1 CRLF1 CTNNA3 DACT3 DIXDC1 DMD DMPK
DNAJB5 EML1 FBXL22 FERMT2 FILIP1 FLNC FOXF1 FOXF2 FOXP2 GEM GREM1 HMGB3 HSPB6 HSPB7 IGSF9B INAFM2 INPP5A IRAG1 JPH2 KCNMA1 KCNMB1 LMOD1 LPP MAP3K20 METTL24
MLNR MRGPRF MSRB3 MYH11 MYOCD NDE1 NEXN NRXN3 P2RY14 PALLD PDE3A PDLIM3 PDLIM7 PDZRN4 PGM5 PIP5K1C PITPNM3 PLA2G10 PLN POPDC1 POTEE PPP1R12A PPP1R12B PPP1R12C PRICKLE2
PTCHD1 RBPMS2 SACK1D SLC16A14 SLC2A4 SLMAP SMOC2 SMTN SMYD1 SORBS1 SRF STON1 STON1-GTF2A1L SVIL SYNM SYNPO2 TACC2 TACR2 TEAD3 TGFB1I1 TRIM77 TSPAN2 VCL ZFHX3 ZNF710
